Pathway: triosephosphate isomerase deficiency pathway
Species: Rattus norvegicus
Database: Rat Genome Database Pathway Ontology annotations
Description: The rare autosomal recessive condition is caused by mutations in the triosephosphate isomerase enzyme involved in glycolysis/gluconeogenesis metabolic pathways.
Identifier: PW:0001628
Parent terms: is a inborn error of carbohydrate metabolism pathway
Evidence codes: ISO sequence orthology

Genes annotated directly: ISO from SMPDB (22):
Aldoa, Aldoart2, Bpgm, Eno1, Fbp1, G6pc1, Galm, Gapdh, Gpi, Hk2, Mdh2, Mpc1, Pank1, Pc, Pck1, Pgam1, Pgam2, Pgm1, Slc25a11, Slc2a2, Slc37a4, Tpi1
